Organism: Homo sapiens
Source: Harmonizome dataset GO Biological Process Annotations 2015
Set type: biological process

Genes (18):
- ARHGAP12 (Rho GTPase activating protein 12)
- CHUK (component of inhibitor of nuclear factor kappa B kinase complex)
- DAG1 (dystroglycan 1)
- DLL4 (delta like canonical Notch ligand 4)
- HOXB2 (homeobox B2)
- HOXB4 (homeobox B4)
- JAG1 (jagged canonical Notch ligand 1)
- LAMA1 (laminin subunit alpha 1)
- LIN7C (lin-7 cell polarity scaffold C)
- LRP6 (LDL receptor related protein 6)
- MEGF8 (multiple EGF like domains 8)
- NOTCH1 (notch receptor 1)
- NOTCH2 (notch receptor 2)
- PALS1 (protein associated with LIN7 1, MAGUK p55 family member)
- PHACTR4 (phosphatase and actin regulator 4)
- SOX11 (SRY-box transcription factor 11)
- SRF (serum response factor)
- TBX20 (T-box transcription factor 20)

Gene list: morphogenesis of an epithelial sheet
The process in which the anatomical structures of an epithelial sheet are generated and organized. An epithelial sheet is a flat surface consisting of closely packed epithelial cells. (Gene Ontology, GO_0002011)
Link: http://amigo.geneontology.org/amigo/term/GO:0002011
